microRNA set: GO0070097 delta catenin binding
Species: Mus musculus
Database: miEAA, miRWalk GO mature

microRNAs (3):
- mmu-miR-17-5p
- mmu-miR-362-5p
- mmu-miR-425-5p
